Organism: Homo sapiens
Source: ChEA3 tissue library, cervix
Content: genes co-expressed with the factor in samples of this tissue

Co-expressed genes (300):
MTSS2, AMIGO3, CHADL, KRT86, KLF13, GSK3A, MRTFA, RNF220, RP11-438J1.1, GLI2, NUMBL, CTU1, CELSR3, SRCAP, PIAS4, RAI1, NOP9, B4GALT7, CNOT3, SLC38A12, ZNF746, ANGPTL8, PPP5C, PBX2, GTPBP6,
NLRP6, SH3BP5L, SRRM2, TAOK2, DHX33, SLCO2A1, SAP130, PDE1C, NHSL3, RUSC2, MINDY4, ERF, KCNIP3, MROH5, AVPR2, SHANK3, ZC3H7B, RP11-125F14.2, IKZF4, GABRQ, GATAD2A, PRR12, RAB35, MOB3C, SLC35F3,
VPS37C, B4GALT2, CTD-2228K2.2, ZNF787, SH3GL1P1, SCAF1, WHRN, ZNF142, WNK1, GNA11, RHBDL3, ZBTB7B, RP13-279N23.2, ANO7, AC005363.9, RCC2, ZMIZ2, MED1, ATP5MC1P6, CLN6, RANBP3, AMMECR1LP1, ZNF865, GMPPA, ACTN4,
BCORL1, STRN4, AC069368.3, RBMS1P1, TESK1, ZNF628, RP3-497J21.1, MAP4, RP1-179P9.3, UCP3, RP11-17P16.2, PNMA5, PRRC2A, PTPRT, PDLIM7, RP11-589M4.4, MAML1, LARP1, PIK3C2B, ARHGAP35, ARHGDIA, RP11-19G24.1, AURKC, DVL3, MARK2P9,
RCE1, BP-2171C21.5, HDAC1P2, ZBTB4, TAF5L, CHLSN, DUSP7, SEC14L1P1, TCF20, ST8SIA3, HCFC1, HIC2, TEAD4, RP11-927P21.12, TEX38, WFDC12, TMPRSS6, CSNK1G2, TBCAP2, RP11-831F12.3, GATA1, KLF16, SNX18P7, AC006011.4, IP6K1,
MYOCD, U2AF2, ZNF236, SNRNP70, AGAP3, SRP68P3, FBRSL1, RP11-302M6.4, PIP5K1A, AC013410.1, TMEM201, RP11-618P17.4, FOSL1P1, CMTM1, METTL27, FBRS, PGAP3, BICRA, RP11-214K3.5, RP4-592A1.2, BANF1P1, RP13-685P2.7, SNAP47, H2AZP4, TRIM26,
INSRR, CCDC97, MFN2, NUTM2HP, HOXB9, AIG1P1, LRRC15, ZCCHC2, H1-1, MBD1, FLOT2, C1orf198, CRTC2, HNRNPUL1, TNPO3, FGFRL1, PHB1P2, IGKV1OR2-108, RP11-12J10.3, ATXN7L3, LDHAL6FP, COX5BP2, RGP1, RP3-425C14.6, RP11-764I5.1,
GGT8P, ZFP64, TBX20, ATN1, CDR2L, NEURL1, ZNF34, LRRC38, AC013410.2, DUX4, RP3-407E4.3, KRT8P4, RP11-427P5.3, ZNF592, RAB11B, HIRA, MYBPH, ANKRD52, MIPEPP1, EIF4HP1, KIRREL1, SLC41A1, MAPK3, DMRTC1, RP11-241J12.1,
OR5BH1P, RP11-460B17.1, USP20, ZSCAN5DP, ANP32CP, TPM3P1, RP11-927P21.6, RP11-255A11.4, ZNF777, RCVRN, ATP5MFP6, PLCZ1, TMEM184B, RP11-240B13.2, RP3-348I23.3, PTBP1, CTD-2583A14.10, POGZ, RP4-612C19.2, RP11-572M11.2, TLX3, CBX3P5, GABRB2, DPRXP3, PCIF1,
COX6CP10, INO80E, SPOUT1, PRPS1P2, GTF3AP1, RP11-667M19.5, KRT17P7, RP11-1060J15.3, HSFX2, RAC1P7, DDI2, SERBP1P4, ZNF29P, ALG3P1, MTND4LP9, AKT2, TCAP, MYL6P2, FABP5P15, TSKU, ITGA7, AC016909.2, SYMPK, GMEB2, RP11-95J11.1,
CLPTM1, RP11-692E14.1, TRAJ30, SEPTIN7P1, CTC-493P15.2, MORF4L1P1, LRRC61, AC005033.6, RP4-581O6.1, H3P26, AC013286.1, RP11-624D20.1, RP11-478C1.8, ZNF488, PHC1P1, RP11-57B24.2, DMRTC1B, AC131056.6, ETV2, AC005351.1, RPS2P41, MEF2D, TNPO2, GTF2IP9, TAB1,
POM121, CHCHD4P3, ZNF282, PHF5AP1, COX7A2P1, DAGLA, MYO1C, ARID1A, RP11-629O1.3, CDKN2A, RPEL1, RP11-692M12.5, MTF1, XPO6, PPAN-P2RY11, NCOA6, FIZ1, PRPF19, SCMH1, RP11-81B10.2, RAP1AP, CDIP1, VSIG8, RP11-109M19.4, COX6B1P5

Transcription factor: SRF (serum response factor)
